GO term: farnesyl diphosphate metabolic process
Species: Mus musculus
Database: Gene Ontology annotations
Description: The chemical reactions and pathways involving farnesyl diphosphate, an intermediate in carotenoid, sesquiterpene, squalene and sterol biosynthesis, as well as a substrate in protein farnesylation.
Identifier: GO:0045338
Synonyms: farnesyl diphosphate metabolism
Parent terms: is a phospholipid metabolic process; is a terpenoid metabolic process
Child terms with annotated genes: trans, trans-farnesyl diphosphate biosynthetic process (2); farnesyl diphosphate catabolic process (1)
Aspect: biological process
Evidence codes: IBA biological aspect of ancestor; IEA electronic annotation; ISO sequence orthology

Genes annotated directly (1):
- Fdft1 (farnesyl diphosphate farnesyl transferase 1): involved in, IEA; IBA; ISO

Further genes annotated to more specific terms (3):
- Plpp6 (phospholipid phosphatase 6)
- Fdps (farnesyl diphosphate synthetase)
- Ggps1 (geranylgeranyl diphosphate synthase 1)
